Inner germarial sheath, Germline stem cell
Drosophila melanogaster, singleCellBase

Papers: Multiple Niche Compartments Orchestrate Stepwise Germline Stem Cell Progeny Differentiation
Tissue: Germline stem cell

Markers, PMID 33357404 (1):
CG7194
